Organism: Homo sapiens
Source: Gene Ontology annotations
Aspect: biological process
Evidence codes: IBA biological aspect of ancestor; IMP mutant phenotype

Genes annotated directly (2):
- ANXA2 (annexin A2): involved in, IMP PMID:25139904
- ELAPOR1 (endosome-lysosome associated apoptosis and autophagy regulator 1): involved in, IMP PMID:21072319; IBA

Further genes annotated to more specific terms (27):
PIP4K2A IRGM PIP4K2C MCOLN1 RAB3GAP1 PPP3CB LRSAM1 SNX18 SNX7 WDR45 STING1 WIPI1 PIP4K2B SH3GLB1 CHEK2 SNX30 MOAP1 SNX4 USP33 RALB TRIM32 GRN GABARAP RAB3GAP2 ATG2A
BECN1 ATM

GO term: positive regulation of vacuole organization
Any process that activates or increases the frequency, rate or extent of a process involved in the formation, arrangement of constituent parts, or disassembly of a vacuole.
Identifier: GO:0044090
Synonyms: positive regulation of vacuole organisation
Parent terms: is a positive regulation of organelle organization; is a regulation of vacuole organization
Regulates: positively regulates vacuole organization
Child terms with annotated genes: positive regulation of lysosome organization (6); positive regulation of autophagosome assembly (22)
